Daapp
Caenorhabditis elegans, Alliance of Genome Resources curated wild-type expression

Embryonic cell of pedigree Daapp.

Identifier: WBbt:0006435
Parent terms: is a body wall muscle cell from D lineage; is a embryonic cell; is a VML muscle

Genes expressed here (4):
- fkh-2 (Forkhead box protein fkh-2): (Nematoda Life Stage, in situ reporter) PMID:11044397
- hlh-1 (Myoblast determination protein 1 homolog): (Nematoda Life Stage, RNA in situ) PMID:7607073
- pes-1 (Forkhead box protein pes-1): (Nematoda Life Stage, in situ reporter) PMID:8162851
- pha-1 (F-box domain-containing protein;FTH domain-containing protein): (Nematoda Life Stage, in situ reporter) PMID:7607088
